ASAP complex
Mus musculus, Gene Ontology annotations

A protein complex involved in regulation of mRNA processing and apoptosis. It binds to RNA in a sequence-independent manner and is recruited to the EJC prior to or during the splicing process. In humans the core proteins are RNPS1, SAP18 and ACIN1.

Identifier: GO:0061574
Parent terms: is a protein-containing complex
Aspect: cellular component
Evidence codes: IBA biological aspect of ancestor; ISO sequence orthology; ISS sequence or structural similarity

Genes annotated directly (4):
- Acin1 (apoptotic chromatin condensation inducer 1): part of, ISS; IBA; ISO
- Rnps1 (RNA binding protein with serine rich domain 1): part of, ISS; IBA; ISO
- Sap18 (Sin3A-associated polypeptide 18): part of, ISS; ISO
- Sart3 (squamous cell carcinoma antigen recognized by T cells 3): part of, IBA
